Gene set: Soft Tissue Sarcoma STS
Species: Homo sapiens
Database: Enrichr library MAGMA Drugs and Diseases
Set type: genes mapped to variants associated with a trait
Resource: https://github.com/nybell/drugsets/tree/main/DATA/GENESETS

Genes (45):
- ABCG2 (ATP binding cassette subfamily G member 2 (JR blood group))
- ABL1 (ABL proto-oncogene 1, non-receptor tyrosine kinase)
- ALK (ALK receptor tyrosine kinase)
- AR (androgen receptor)
- AURKA (aurora kinase A)
- AURKB (aurora kinase B)
- CDK7 (cyclin dependent kinase 7)
- CSF1R (colony stimulating factor 1 receptor)
- CYP2C8 (cytochrome P450 family 2 subfamily C member 8)
- CYP3A4 (cytochrome P450 family 3 subfamily A member 4)
- FGF1 (fibroblast growth factor 1)
- FGFR1 (fibroblast growth factor receptor 1)
- FGFR2 (fibroblast growth factor receptor 2)
- FGFR3 (fibroblast growth factor receptor 3)
- FLT1 (fms related receptor tyrosine kinase 1)
- FLT4 (fms related receptor tyrosine kinase 4)
- FYN (FYN proto-oncogene, Src family tyrosine kinase)
- HDAC2 (histone deacetylase 2)
- HLA-B (major histocompatibility complex, class I, B)
- IGF1R (insulin like growth factor 1 receptor)
- ITK (IL2 inducible T cell kinase)
- KDR (kinase insert domain receptor)
- KIT (KIT proto-oncogene, receptor tyrosine kinase)
- KRAS (KRas proto-oncogene, GTPase)
- LCK (LCK proto-oncogene, Src family tyrosine kinase)
- LIMK1 (LIM domain kinase 1)
- LTK (leukocyte receptor tyrosine kinase)
- MAP4K4 (mitogen-activated protein kinase kinase kinase kinase 4)
- MAPK8 (mitogen-activated protein kinase 8)
- MAPK9 (mitogen-activated protein kinase 9)
- MET (MET proto-oncogene, receptor tyrosine kinase)
- MTOR (mechanistic target of rapamycin kinase)
- NEK2 (NIMA related kinase 2)
- NF1 (neurofibromin 1)
- PDGFRA (platelet derived growth factor receptor alpha)
- PDGFRB (platelet derived growth factor receptor beta)
- PPARD (peroxisome proliferator activated receptor delta)
- PTK2 (protein tyrosine kinase 2)
- RET (ret proto-oncogene)
- SH2B3 (SH2B adaptor protein 3)
- TAOK1 (TAO kinase 1)
- TNK2 (tyrosine kinase non receptor 2)
- TP53 (tumor protein p53)
- UGT1A1 (UDP glucuronosyltransferase family 1 member A1)
- YES1 (YES proto-oncogene 1, Src family tyrosine kinase)
